# Angelman syndrome

Organism: Homo sapiens
Source: Enrichr library Rare Diseases GeneRIF Gene Lists
Set type: genes associated with a disease
Resource: https://www.ncbi.nlm.nih.gov/gene/about-generif

Genes (58):
TUBA1B, GABRB2, SLC9A6, GABRA1, TCF4, NPAS1, ATXN2, SNORD115-1, UBE2H, SHANK3, RAI1, CDKL4, ARID4A, SNHG14, CDKL5, SNRPN, GABRA3, SNORD116-19, CYFIP1, NIPAL3, GABRA5, UBE3A, PWRN1, TP53, SNURF,
NSMCE3, MC1R, VARS2, DYRK1A, C9orf72, SPART, RBFOX2, SPAST, HERC2, NIPA1, NIPA2, UBE3B, MBD5, RYR3, GALNT17, EHMT1, UNC80, MECP2, RBFOX1, ASPM, CHRNA7, NPAS3, RNF2, ATP10A, PWAR5,
MEST, TUBGCP5, FBXO28, NPAP1, PRDM9, MTOR, MAPT, GABRB3
